Organism: Homo sapiens
Source: Harmonizome dataset COMPARTMENTS Text-mining Protein Localization Evidence Scores
Set type: cellular component
Association: protein-cellular component associations from automated text-mining of biomedical literature
Measurement: association by text-mining

Genes (520):
EMD, LMNA, NUP153, LBR, NUP98, RANBP2, NUP214, RAN, LMNB1, NUP107, NUP62, SYNE1, RGPD3, NUTF2, TPR, SUN1, LEMD3, XPO1, ALOX5, RANGAP1, NUP133, BANF1, NUP88, RAE1, RANBP1,
NUP93, NXF1, NUP155, GLE1, ZMPSTE24, LMNB2, NPC1, AHCTF1, TREX2, ACE2, NUP35, OGT, NUP85, TOR1A, KPNA2, NUP50, AAAS, SEH1L, CDK1, NPC2, NUP205, NUP160, SYNE3, NUP50P1, RGPD1,
NXT1, DDX47, G6PC1, SH2D3A, MAS1, NRM, DNAH8, PLA2G4A, TP53, ACHE, TNPO3, SUMO1, NUP37, SEC13, KPNA1, LTC4S, NPAS4, KPNB1, INS, IPO7, RAB40AL, AS3MT, CASP3, ACP3, NES,
ITPR3, NUP54, SRSF2, BCL2, ERBIN, TNPO1, TM7SF2, NDC1, MTBP, KAT5, NUP188, HNRNPC, MVP, DNTT, DECR1, HNRNPDL, NUP210, NMD3, ITPR1, RGPD6, RGPD5, OGFR, ALPG, ALPL, ATP1B4,
ALPP, PTGS2, XPOT, DCTN1, CASP6, NUMA1, KPNA3, VRK1, SP100, XPO5, HNRNPA1, ITPR2, LMO7, GLB1, HSPA4, DDX19B, ALB, TMEM43, BAX, NTSR1, MCM3, DES, FBLL1, TNPO2, CTDNEP1,
GSTA3, ANXA5, GSTA2, GSTA4, GSTA1, AKAP8L, PLA2G1B, CYP2B6, COIL, BICD2, ANKLE1, CENPF, PTGS1, FTH1, TOR1AIP1, ISYNA1, H3-3A, H3-3B, SUMO2, RCC1, FTL, CALR, SENP1, CALM3, CALM2,
KIF9, CALM1, ENY2, KIFC1, NUP43, TMEM18, H3-7, NPAP1, NUCLEOLIN, RANBP3, NR3C1, PUS3, PNMA1, ACE, MGAM, MCM2, NPB, MAN1C1, KIF5B, BCHE, DNASE1, OSBPL8, RNASEH2A, ANXA11, HRAS,
MCM7, PTPA, CYB5A, SUN5, DDX10, CCNB1, REEP5, GYPC, SUN3, GFAP, KDELR1, NT5E, TMEM109, SMPD2, KRAS, SREBF1, ROGDI, SUMO3, P4HB, TMPO, TMEM53, DHFR, RPAIN, YIPF4, SPANXB1,
AMH, HPD, CYSLTR2, SNORD84, TMEM209, PCNA, XPO7, DMD, NAB2, AKT1, KLRC3, CD79A, EML1, H2BC9, H2BC26, H2BC18, H2BC5, H2BC7, H2BC4, H2BC1, OSBP, TOR1B, TERB1, CNEP1R1, PML,
ALK, B3GNT8, ATL1, TMEM225, FXYD7, HOXD9, FMO4, POMZP3, HLA-DPA1, PLA2G5, RNASE1, AURKB, SON, COTL1, FGD1, PLPP7, HSPA8, IPO11, RYR1, MOB4, SOD2, PNMA2, MLIP, POM121L7P, CBX5,
AGFG1, SCAP, TMEM38A, TSPO, TUBGCP2, ERBB2, KPNA7, ANKLE2, PCNT, TMEM140, B4GALNT1, NPM1, JUN, CD34, SRSF1, FOS, RNF13, HOXA9, MIR3187, FMO5, ENTPD5, H2AX, LMBRD1, RBM15B, CAT,
MARCHF7, EGFR, FMO2, COA8, ESR1, RNF180, TSPO2, MAD1L1, RANGRF, LRRC59, PLA2G4C, AGTR1, NUP42, NGF, ADGRA1, LGALS3, CANX, TMCC1, QSOX2, XPO6, FYTTD1, DPY19L3, IFI27, PARP1, AKAP8,
RCE1, NUF2, PKLR, AFP, AGPAT5, CDC6, ATRAID, ATN1, NXF3, NRAS, HNRNPUL1, S100A6, SIGMAR1, SEC63, PTGR2, AGFG2, CDK2, CYSLTR1, RTN4, OSBPL3, UGT2B7, CBLIF, POMC, PCLAF, NPLOC4,
PABPN1, RAPGEF3, SENP2, HSP90AA1, TOP1, MGAT4C, CAPN3, SUCO, ANK1, SNRNP200, MPO, POR, XRCC6, REN, PIK3C2B, CUL4A, HMG20A, VRK2, STRN, CSN1S1, SELENBP1, PKM, PLPP6, POMP, PSEN1,
TOR1AIP2, CNGB1, TAT, PLA2G4D, GOPC, SYNE2, RTN1, SIKE1, EMC7, BRI3BP, SARNP, CYP4F2, ALYREF, DICER1, TH, UBE2G1, TTC1, CDCA2, GTF3C5, PRKN, PPP2R5E, NXT2, MSH6, UGT1A3, NAP1L1,
GHDC, REEP4, ANKRD11, BCL2L1, SRPK1, GZMB, PSIP1, TRIM5, OSBPL7, ICMT, MDM2, UGT1A1, CHAT, STAT1, MARCKSL1, RAB3IL1, BORA, ABCB1, UBXN4, GGT2P, AGPAT4, SMOX, SLC29A2, CCND1, CLIC1,
CKAP4, DDX39B, PYM1, UGT1A7, DSCR8, UGT1A10, UGT1A4, UGT1A5, UGT1A8, TMEM33, HDAC3, RAD51, EPHX2, CCIN, UGT1A9, OIT3, PLK1, ATP5F1C, RAB2B, PRF1, PLA2G6, MYADM, SREBF2, PGR, CD38,
UNC50, CASP2, RBM15, CASP8, CD33, CTNNBL1, ACKR1, RC3H2, CDKN2A, CDK4, ZNF699, SRC, FMO1, SNUPN, SPANXA1, SPANXA2, ERVW-1, ACTG1, IPO5, LPO, ABCC3, CSF2, MIP, NT5C, RB1,
DCTN2, TICAM2, GOT2, NCAPH2, CAV2, NONO, ILKAP, LNP1, HLF, ACTB, PHYH, MKI67, TPO, RP9, FEZ1, TNF, DNM2, TUBA1A, KNG1, MAPK1, IGF1, SET, UBE2G2, LGALS1, YARS1,
FXYD3, PIAS1, HAS1, NR3C2, PAFAH1B1, SMPD1, SIPA1, ANXA1, MX1, MARS1, CD68, MYOD1, APOD, FGF2, CDC34, GNRH1, RAF1, FBXW10, KPNA4, HIVEP1, MAPK14, MME, GGT1, CKAP5, FABP9,
DHCR7, TRIM27, ZBTB16, CD4, PPP2R2A, GABRB2, CENPE, POLI, APTX, TESMIN, RANBP17, ATM, EBNA1BP2, LYZ, DNAJB14, HK1, PTDSS1, MUC2, LYPLA1, GUSB

Gene list: nuclear envelope
The double lipid bilayer enclosing the nucleus and separating its contents from the rest of the cytoplasm; includes the intermembrane space, a gap of width 20-40 nm (also called the perinuclear space). (Gene Ontology, GO_0005635)
